Relations of Homo sapiens CLDN2 in curated interaction databases, through Pathway Commons

CLDN2 interacts with ADAM33 (BioGRID) [PMID 32296183]; AP2A1 (IntAct) [PMID 34964704]; AP2M1 (IntAct) [PMID 34964704]; BTN3A2 (IntAct/BioGRID) [PMID 32296183]; CLEC2D (IntAct/BioGRID) [PMID 32296183]; CLTC (IntAct) [PMID 34964704]; CSGALNACT2 (IntAct/BioGRID) [PMID 32296183]; CXCL9 (IntAct/BioGRID) [PMID 32296183]; CYSRT1 (IntAct/BioGRID) [PMID 32296183]; EMP3 (IntAct/BioGRID) [PMID 32296183]; FAM209A (IntAct/BioGRID) [PMID 32296183]; GRM2 (IntAct/BioGRID) [PMID 32296183]; HNF4A (BIND) [PMID 14988562]; IGFBP5 (IntAct/BioGRID) [PMID 32296183]; IL27RA (IntAct/BioGRID) [PMID 32296183]; KRT31 (IntAct/BioGRID) [PMID 25416956]; KRTAP1-1 (IntAct/BioGRID) [PMID 32296183]; KRTAP1-3 (IntAct/BioGRID) [PMID 32296183]; KRTAP10-3 (BioGRID) [PMID 25416956]; KRTAP4-12 (IntAct/BioGRID/HPRD) [PMID 16189514]; LAMP2 (IntAct) [PMID 34964704]; LAT (IntAct/BioGRID) [PMID 32296183]; LNX1 (BioGRID) [PMID 22889411]; LPAR3 (IntAct/BioGRID) [PMID 32296183]; MAP1LC3B (IntAct) [PMID 34964704].
CLDN2 interacts with MTDH (BioGRID) [PMID 22199357]; NOTCH2NLA (IntAct/BioGRID) [PMID 25416956]; ONECUT1 (BIND) [PMID 14988562]; PIAS2 (BioGRID) [PMID 22731716]; PLP1 (IntAct/BioGRID) [PMID 32296183]; TEX264 (IntAct/BioGRID) [PMID 32296183]; TJP1 (IntAct/BioGRID/HPRD) [PMID 10601346, 22546605]; TJP2 (BioGRID) [PMID 22731716]; TMEM218 (IntAct/BioGRID) [PMID 32296183]; UBE2I (BioGRID) [PMID 22731716]; WNK4 (HPRD) [PMID 15070779].